Gastrointestinal Hemorrhage
Homo sapiens, Harmonizome dataset HuGE Navigator Gene-Phenotype Associations

Hemorrhage affecting the gastrointestinal tract. (Human Phenotype Ontology, HP_0002239)

Set type: phenotype
Association: gene-phenotype associations by automated GWAS curation
Measurement: genetic association by text-mining

Genes (21):
HFE F5 F2 ICAM1 KDR HMOX1 GSTP1 ACE MTHFR TGFB1 VKORC1 AGTR1 ITGB3 CYP4F11 VEGFA HLA-DRB1 CYP2C8 AGT CYP2C9 CYP2D6 CYP24A1
